Relations of Homo sapiens BBS5 in curated interaction databases, through Pathway Commons

BBS5 interacts with BBIP1 (IntAct/BioGRID) [PMID 27173435]; BBS1 (IntAct/DIP/BioGRID) [PMID 17574030, 20080638, 22500027, 27173435, 28514442, 33961781]; BBS10 (DIP) [PMID 20080638]; BBS2 (IntAct/DIP/BioGRID) [PMID 17574030, 20080638, 22500027, 25552655, 27173435, 28514442 and 1 more]; BBS4 (IntAct/DIP/BioGRID) [PMID 17574030, 19081074, 20080638, 22500027, 25552655, 27173435 and 2 more]; BBS7 (IntAct/DIP/BioGRID) [PMID 17574030, 20080638, 22500027, 27173435, 28514442, 33961781]; BBS9 (IntAct/DIP/BioGRID) [PMID 17574030, 20080638, 22500027, 27173435, 28514442, 29039417 and 1 more]; C2CD3 (IntAct) [PMID 24997988]; CALM2 (IntAct) [PMID 25552655]; CCDC28B (IntAct/DIP) [PMID 16327777]; CCT2 (DIP) [PMID 20080638]; CCT3 (DIP) [PMID 20080638]; CCT4 (DIP) [PMID 20080638]; CEP290 (IntAct) [PMID 25552655]; CRADD (IntAct/BioGRID) [PMID 25416956]; DDX39A (BioGRID) [PMID 32393512]; FMR1 (IntAct) [PMID 31413325]; IQCB1 (IntAct) [PMID 25552655]; KLC3 (IntAct/BioGRID) [PMID 25416956]; LZTFL1 (IntAct/BioGRID) [PMID 26186194, 27173435, 28514442, 33961781]; MKKS (DIP) [PMID 20080638]; NME3 (IntAct/BioGRID) [PMID 28514442, 33961781]; NR1H3 (BioGRID) [PMID 27485016]; PCM1 (IntAct) [PMID 17574030]; PSMD8 (IntAct/BioGRID) [PMID 27173435].
BBS5 interacts with SPOPL (BioGRID) [PMID 33961781]; TCP1 (DIP) [PMID 20080638]; TTC8 (IntAct/DIP/BioGRID) [PMID 17574030, 20080638, 22500027, 27173435, 28514442, 33961781].
BBS5 is in a complex with BBIP1 (IntAct/CORUM) [PMID 14681455, 17574030, 19081074, 19549489, 20080638, 22500027 and 2 more]; BBS1 (IntAct/CORUM) [PMID 14681455, 17574030, 19081074, 19549489, 20080638, 22500027 and 3 more]; BBS2 (IntAct/CORUM) [PMID 14681455, 17574030, 19081074, 19549489, 20080638, 22500027 and 2 more]; BBS4 (IntAct/CORUM) [PMID 14681455, 17574030, 19081074, 19549489, 20080638, 22500027 and 3 more]; BBS7 (IntAct/CORUM) [PMID 14681455, 17574030, 19081074, 19549489, 20080638, 22500027 and 2 more]; BBS9 (IntAct/CORUM) [PMID 14681455, 17574030, 19081074, 19549489, 20080638, 22500027 and 2 more]; PKD1 (CORUM) [PMID 24939912]; TTC8 (IntAct/CORUM) [PMID 14681455, 17574030, 19081074, 19549489, 20080638, 22500027 and 3 more].